GO term: hydrolase activity, acting on ester bonds
Species: Mus musculus
Database: Gene Ontology annotations
Description: Catalysis of the hydrolysis of any ester bond.
Identifier: GO:0016788
Synonyms: esterase activity
Parent terms: is a hydrolase activity
Child terms with annotated genes: single-stranded DNA endonuclease activity (14); ribonuclease MRP activity (3); exonuclease activity (74); sulfuric ester hydrolase activity (14); lipase activity (139); thiolester hydrolase activity (53); DNA endonuclease activity, producing 5'-phosphomonoesters (14); DNA endonuclease activity, producing 3'-phosphomonoesters (8); RNA endonuclease activity producing 5'-phosphomonoesters, hydrolytic mechanism (45); RNA endonuclease activity producing 3'-phosphomonoesters, hydrolytic mechanism (1); double-stranded RNA-specific ribonuclease activity (3); deoxyribonuclease (pyrimidine dimer) activity (2); phosphoric ester hydrolase activity (351); flap endonuclease activity (8); carboxylic ester hydrolase activity (158); N-acetyltaurine hydrolase activity (1); double-stranded DNA endonuclease activity (1)
Aspect: molecular function
Further genes annotated only to more specific terms: 677
Evidence codes: IBA biological aspect of ancestor; IDA direct assay; IEA electronic annotation; IMP mutant phenotype; ISO sequence orthology; ISS sequence or structural similarity

Genes annotated directly (9):
- Bkgd (beta-keto-L-gulonate decarboxylase): enables, ISS; IBA; IEA; ISO
- Ces1c (carboxylesterase 1C): enables, IDA (occurs in metanephros) PMID:1180875; IDA (occurs in metanephros) PMID:170908; IDA PMID:1820020; IDA PMID:216346; 3 more
- Esd (esterase D/formylglutathione hydrolase): enables, IDA PMID:1914521; IDA PMID:216346; IMP PMID:216346; IDA PMID:7323947; 4 more
- Faah (fatty acid amide hydrolase): enables, ISO; IEA
- Iah1 (isoamyl acetate-hydrolyzing esterase 1 homolog): enables, IEA; IBA
- Ldah (lipid droplet associated hydrolase): enables, IBA
- Lipe (lipase E, hormone sensitive type): enables, ISO
- Lyplal1 (lysophospholipase-like 1): enables, ISO
- Pgap3 (post-GPI attachment to proteins 3): enables, ISS; IBA; IEA; ISO

Genes annotated directly: enables, IEA (29):
Acy3 Aoah Aspa Dbr1 Endov Ercc5 Exo1 Fan1 Fen1 Gm8978 Lipa Lipf Lipk Lipm Lipn Lipo1 Lipo2 Lipo3 Lipo4 Lypla1 Lypla2 Noct Nt5e Pgap1 Plb1
Pter Tatdn1 Tatdn2 Tatdn3
